Gene list: MYC CHIP PET 2PLUS
Species: Homo sapiens
Database: SignatureDB (Staudt laboratory)

Genes (3274):
A1CF, AAK1, AASDH, ABAT, ABCA3, ABCB9, ABCC3, ABCC4, ABCD3, ABCG5, ABHD11, ABI3BP, ABL1, ABLIM1, ABLIM2, ABR, ABRA, ABT1, ABTB2, ACACA, ACADM, ACAT1, ACBD6, ASIC2, ACE, SDHAF3, ACO1, ACOT7, ACOXL, ACP1, ACR, ACSS1, ACTG2, ACTL8, ACTN1, ACTN4, ACTR5, ACTRT2, ACVR1C, ACVR2B, ACYP2, ADAM12, ADAM15, ADAM28, ADAM29, ADAMTS12, ADAMTS17, ADAMTS2, ADAMTS6, ADAMTS9, ADAMTSL1, ADARB1, ADARB2, AZIN2, ADCK1, ADCK2, ADCY2, ADCY3, ADH5, ADH7, ADIG, ADIPOR2, ADPRHL1, ADRA1A, ADRA1B, GRK2, GRK3, ADRM1, ADSL, AFAP1L1, AFF2, AFG3L2, AGAP2, AGBL3, AGBL5, AGFG1, AGFG2, AGK, AGMO, AGPAT2, AGPAT3, GPAT4, AGPS, AGTPBP1, ETNPPL, AHCYL2, AHRR, AIFM3, CRYBG2, AIMP2, AIPL1, AJAP1, AK2, AK3, AKAP1, AKAP11, AKAP12, AKAP13, PALM2AKAP2, AKAP4, AKIRIN1, AKR7A2, AKTIP, ALAS1, ALDH18A1, ALDH1A1, ALDH3B1, ALDH4A1, ALDH9A1, ALG13, ALG8, ALK, ALOX15B, ALOX5, ALPK3, ALPL, ALPG, ALS2, SLC35G3, AMIGO1, AMIGO2, AMMECR1, AMN, AMOT, AMPD1, AMPH, AMZ1, AMZ2P1, ANAPC13, ANAPC5, ANGPT1, ANGPTL6, ANK3, ANKDD1A, ANKLE2, ANKMY1, ANKRD11, ANKRD13D, ANKRD16, ANKRD17, ANKRD18A, ANKRD26P1, ANKRD44, ANKRD46, ANKRD54, SOWAHC, ANKRD9, ANKS1A, ANKS1B, ANKS6, ANLN, ANO1, ANO2, ANO4, ANO7, ANP32B, ANXA4, ANXA6, AP2A2, AP3B1, APBB1IP, APBB2, APEH, APLP1, APOL3, APP, APPL1, APPL2, APRT, APTX, AQP6, AQP8, AR, ARF4, ARFGAP2, ARFIP1, ARHGAP10, ARHGAP24, ARHGAP25, ARHGAP26, ARHGAP29, ARHGAP42, ARHGAP44, ARHGAP6, ARHGEF11, ARHGEF18, ARHGEF19, ARHGEF26, ARHGEF3, ARHGEF38, ARHGEF7, ARID1A, ARID3A, ARIH2, ARL4C, ARL5A, ARL5B, ARL6IP6, ARL8B, ARMC3, ARPC1B, ARPC2, ARPC5L, ARRDC2, ARRDC3, ARSA, ARSB, ARSG, ASAP1, ASGR2, ASL, ASNS, ASPHD2, ASS1, ASTN2, ASXL2, ASXL3, ATAD2, ATAD5, ATCAY, ATF1, ATF4, ATF6, ATF7, ATG14, ATG16L2, ATG4C, ATL1, ATP10A, ATP12A, ATP13A4, ATP1A1, ATP2A2, ATP2B2, ATP2B4, ATP5F1D, ATP5PB, DMAC2L, ATP6V1C1, ATP6V1E1, ATP8A1, ATP8A2, ATP8B1, ATP9A, ATP9B, DPH6, ATXN10, ATXN7L2, AUH, AURKA, AUTS2, AXDND1, AXIN2, B3GAT1, B3GNT1, B3GNT6, B4GALNT4, B4GALT1, B4GALT6, B4GALT7, B9D2, BAG1, BAGE, BAHD1, ADGRB2, BAMBI, BARX1, BASP1, BATF3, BBIP1, BCAS3, BCL11A, BCL2, BCL2A1, BCL2L2, BCL3, BCL7A, BCL7C, BCLAF1, BCORL1, BCR, BDKRB2, BDNF, BEST3, BGN, BHLHE41, BICD2, BIN1, BIRC2, BIRC6, BLCAP, BLK, BMI1, BMP7, BMP8B, BMPR1A, BNC2, BNIP3, BNIP3L, BPTF, BRD1, BRD2, BRD4, BABAM2, BRF1, BRI3BP, BRMS1, BRMS1L, ABTB3, BTBD2, BTD, BTF3L4, BTG1, BUB1, BUB1B, BUB3, RPP38-DT, C10orf53, LINC02870, CFAP46, LINC02873, POU2AF2, MSANTD2, JHY, AAMDC, SMCO4, HECTD4, RITA1, KICS2, LINC00477, C12orf75, FAM216B, SERTM1, ERG28, DNAAF2, C14orf132, DGLUCY, MIDEAS, C14orf93, NPAP1, TMEM266, TICRR, CCDC9B, SPATA33, RUSF1, HAPSTR1, RMI2, OGFOD3, LINC00324, ADPRM, LINC00469, TEPSIN, BORCS6, ANKRD40CL, ELP5, LDLRAD4, LINC00526, ARK2N, SLC35D4, CIRBP-AS1, FAM174C, C19orf48P, SHFL, SIGLECL1, AUNIP, COA7, ERICH3, RHEX, C1orf198, LTAP1, FAAP20, C1orf87, C1QB, C1QL1, C1QTNF6, C1QTNF7, FAM209A, NOL4L, CFAP61, ADISSP, APMAP, TMEM74B, GATD3, MIR99AHG, CFAP298, SLX9, SMDT1, LRRC75B, C2CD2, C2CD3, CNPPD1, GCFC2, C2orf42, CRACDL, CATIP, BRK1, C3orf18, SLC66A1LP, SPTSSB, IGF2BP2-AS1, UQCC5, CFAP299, FAM241A, WWC2-AS2, C4orf50, SMIM20, C5, NREP, C5orf15, C5orf24, IRX2-DT, SLC18B1, TMEM243, YAE1, MTURN, TMEM248, SSMEM1, CHLSN, SAMTOR, HILPDA, C8G, TTI2, THEM6, DLGAP2, LINC00588, SBSPON, LINC03042, ERCC6L2, ERCC6L2-AS1, SAPCD2, CYSRT1, CFAP77, FAM219A, LINC00474, C9orf40, CARNMT1, C9orf43, C9orf50, CDKN2A-AS1, LINC02907, DOCK8-AS1, C9orf78, SPATA31E1, RABL6, CARD19, CA11, CA4, CAB39, CAB39L, CABIN1, CABLES1, CACHD1, CACNA1H, CACNA1I, CACNA2D3, CACNB1, CADM2, CADPS, CALCA, CALCOCO1, CALM1, CALM2, CALML6, CALN1, CAMK1D, CAMK2N1, CAMKV, CAMSAP2, CAND1, CAPG, CAPN10, CAPRIN1, CAPZA3, CAPZB, CARD11, CARM1, CASC2, CASC3, CASKIN2, CASP1, CASP9, CAST, CASZ1, CATSPER3, MICU1, CBFA2T2, CBFA2T3, CBL, CBR1, CBR3, CBS, CBX6, TEKTL1, MCUB, CFAP263, CCDC116, CCDC124, CCDC126, CCDC137, ODAD3, DRC1, CCDC24, CCDC28B, CFAP100, CCDC40, CCDC6, CCDC60, BICDL1, CCDC68, CCDC73, CCDC85C, CCDC88C, CCDC91, CCDC92, CCL11, CCL21, CCM2, CCND2, CCND3, CCNE1, CCNE2, CCNJ, CCNL1, CCNY, CCNYL1, CCT5, CD151, CD1A, CD2, CD247, CD28, CD300LG, CD34, CD44, CD47, CD63, CD81, CD86, ADGRE5, CDC14B, CDC25B, CDC42EP4, CDC6, CDCA7, CDCP1, CDH11, CDH13, CDH4, CDH8, CDHR2, CDK11A, CDK12, CDK14, CDK3, CDK4, CDK9, CDKN1A, CDKN2A, CDKN2AIP, XTBD1, CDKN2C, CDKN2D, CDR1, CDR2, CDRT4, CDV3, CEACAM5, CEBPA, CEBPB, CELF4, CENPC, CENPK, CENPL, CENPM, CENPO, CEP68, CEP76, CEP78, CERCAM, CETN1, CETN2, CHAT, CHCHD6, COA4, CHD2, CHD5, CHIC2, CHL1, CHM, CHMP7, CHN2, RHOV, CHRD, CHRDL2, CHRNE, CHRNG, CHST10, CHST12, CHST3, CHST8, CHST9, CHSY1, CIRSR, CIZ1, CKAP4, CKS1B, CLASP1, CLCA1, CLCN2, CLCN4, CLDN10, CLEC16A, CLEC2D, CLEC4G, CLIC1, CLIC5, CLIP4, CLMN, CLN6, CLN8, CLNK, CLPTM1L, CLSTN2, IFT38, CLUL1, CMC1, CMIP, CNDP2, CNGA1, CNNM1, CNNM2, CNOT10, CNOT4, CNTLN, CNTN3, CNTN5, CNTNAP2, COASY, COCH, COG4, COL15A1, COL24A1, COL25A1, COL5A1, COL9A2, COMMD4, COMTD1, COPG2, COQ7, CORO2A, CORO7, COX4I2, COX7A2L, COX7C, COX8C, CPA6, CPE, CPEB1, CPLX4, CPN1, CPN2, CPNE2, CPO, CPOX, CPVL, CRADD, CREB3L2, CREB5, CREBBP, CRK, CRLF3, CRNKL1, CROCCP2, CRTC1, CRYAA, CRYL1, CRYM, CS, YBX3, CSDC2, CSE1L, CSK, CSMD2, CSMD3, CSRNP1, KAT14, CTBP1, CTDSP2, CTDSPL, CTIF, CTNNA2, CTNND2, CTPS1, CTSB, CTSC, CTSV, CTTN, CTXN1, CUL1, CUL5, CUX1, CUX2, CWH43, EZHIP, CYB5A, CYB5R3, CYBA, CYCS, CYFIP2, CYP11A1, CYP11B2, CYP26B1, CYP27C1, CYP2B6, CYP2J2, CYP7B1, CCN1, CYTH3, CYYR1, DAB1, DAB2, DAB2IP, DACH2, DACT1, DAGLA, DAP, DAP3, DAPK1, DAPK2, DARS2, DBNDD1, DCAF10, DCAF12L1, DCAF13, DCAF16, DCAF17, DCAF5, DCC, DCHS1, DCHS2, DCLK2, DCN, DCUN1D4, DDAH1, DDB2, DDI2, DDIT4, DDN, DDT, DDX1, DDX20, DDX31, DDX3X, DDX50, DDX51, DDX6, DENND1A, DENND2C, DENND4A, DENND5B, DEPDC5, DERL1, DERL2, DGAT1, DGCR6, DGCR6L, DGCR8, DGKB, DGKD, DGKE, DGKG, DGKI, DHODH, DHX15, DHX30, DHX37, DHX8, DIAPH3, DICER1, DIO3OS, DIP2A, DIP2B, DIP2C, DKC1, DKFZP547L112, NCR3LG1, DLD, DLG2, DLG5, DLGAP1, DLGAP4, DLX1, DLX5, DMD, DMRT2, DMWD, DMXL1, DMXL2, DNAH12, DNAH3, DNAH5, DNAH9, DNAJA1, DNAJA3, DNAJB11, DNAJB6, DNAJC1, DNAJC12, DNAJC15, DNAJC19, DNAJC5, DNAJC6, DNAL1, DNM3, DNMBP, DNMT3B, DNTT, DNTTIP2, DOCK1, DOCK10, DOCK11, DOCK4, DOCK8, DOCK9, DOHH, DOLK, DOP1A, DOP1B, DPH1, DPH2, DPH5, DPM3, DPP6, DPP8, DPP9, DPY19L3, DPYSL2, DPYSL3, DPYSL4, DRD5, DRP2, DSC3, DSCAM, VPS26C, DSG2, DSN1, DSPP, DST, DTNA, DTWD2, DTX4, DUOX1, DUSP11, DUSP15, STYXL2, DUSP5P1, DVL1, DYRK1A, DYRK1B, PPP1R27, DZIP1, E2F4, EBF4, ECEL1, ECM1, EDAR, EDNRB, EEA1, EEF1A1, EEF1A2, CLXN, EFCAB11, CRACR2A, MICU2, EFNA4, EFNA5, EFTUD2, EGFR, EGLN1, EGLN3, EGR4, EHD1, EHD4, EHHADH, EHMT1, EIF2AK3, EIF2B3, EIF3B, EIF3E, EIF3J, EIF4E3, EIF5, ELAVL2, ELF5, ELK4, ELL, ELMO1, ELOVL5, ELP3, EMCN, EMG1, EML2, EML6, ENAH, ENO1, ENTPD1, ENTPD4, EP400, EPAS1, EPB41, EPB41L4A, EPB41L4B, DMTN, EPHA8, EPHB3, EPHB4, EPOR, EPS15, EPS15L1, EPS8, ERBB2, ERBIN, ERBB4, ERCC3, ERCC4, ERCC5, ERG, ERLIN1, ERMAP, ERP44, ESCO1, ESPNP, ESR2, ESRRA, ESRRG, ETFA, ETNK1, ETS1, ETS2, ETV2, ETV6, EVC2, EVI2A, EVI5, EVL, EWSR1, EXO1, EXOC2, EXOC3L1, EXOC4, EXOC6B, EXOSC5, EXOSC7, EXT1, EXTL1, EXTL3, EYA2, FA2H, FADS2, FAH, FAIM, FAM110B, FAM111B, FAM114A2, FAM120A, PABIR3, NIBAN1, NIBAN3, FAM13A, ALKAL1, FAM153A, NALF2, SHISAL2A, FAM167B, ATPSCKMT, FAM180A, FAM187B, MINDY3, CCSER1, TAFA2, TAFA5, FAM201B, FAM3B, FAM43A, TENT5B, CYRIB, FAM53B, MINDY2, DIPK1B, SPATA31D3, FAM76B, FAM81A, RMDN2, SACK1F, FAM89B, FAM9B, FANK1, FAR2, FASLG, FASN, FAT2, FBLN1, FBLN2, FBRS, FBRSL1, FBXL12, FBXL18, FBXL19, FBXL20, FBXL6, FBXO10, FBXO25, FBXO28, FBXO31, FBXO4, FBXO40, FBXO9, FBXW11, FBXW4, FCGR1BP, FCGR2A, FCGR3A, FDPS, FGD2, FGF14, FGF19, FGF4, FGF9, FGFR1, FGFRL1, FGGY, FGL2, FGR, FHAD1, FHDC1, FHL3, FHOD3, FIS1, FITM1, FKBP11, FKBP2, FKBP5, FKTN, FLCN, FLJ16124, FLJ16171, LINC02145, LINC02880, LINC00955, SPEN-AS1, LINC03122, FLJ37786, FLJ41327, FLJ41484, FLJ41733, FLJ43879, FLJ44006, FLJ44790, FLJ44881, FLJ45139, FLJ45248, FLJ45964, FLJ46020, FLJ46347, FLRT1, FLT1, FLT3, FLT4, FLYWCH1, FLYWCH2, FMNL2, FN1, FNBP1, FNBP1L, FNDC3B, FNIP2, FOSB, FOXA2, FOXD3, FOXK1, FOXN2, FOXN3, FOXP1, FOXP2, FOXP3, FOXP4, FOXRED2, FPGS, FRAS1, FREM1, FRG2, FRMD4A, FRMPD1, FRY, FSD1L, FSTL3, FSTL4, FTH1, FTL, FTO, MRM2, CMTR1, FUNDC2, FUT6, FUT9, FXYD4, FXYD5, FYCO1, FYN, G3BP2, GAA, GABBR2, GABPB1, GABPB2, GABRA3, GABRB1, GABRB2, GABRG3, GAL3ST4, GALK1, GALNT12, GALNT13, GALNT2, GALNT8, GALNT18, GAPDHS, GAPVD1, GAS6, GATAD2B, GBE1, GBGT1, GBP4, GC, GCDH, GCN1, GCSH, GDA, GDE1, GDPD1, GDPD4, GEMIN4, GEMIN5, GEMIN7, GFAP, GFI1, GGA1, GGCT, GGH, GIMAP8, GIN1, GIPC2, GLB1, GLCCI1, GLDC, GLI2, GLI3, GLIS1, GLRX2, GLRX3, GLT6D1, BICRA, GLUD1, GLYAT, GLYATL1, GLYR1, GNA11, GNA14, GNAI1, GNAI2, GNAL, GNAS, GNAT1, GNB1, RACK1, GNG10, GNG2, GNG4, GNG5, GNG7, GNGT1, GNL2, GNL3, GOLGA2P5, GOLIM4, GOLM1, GORAB, GOSR2, GPBP1, GPC3, GPC6, GPCPD1, GPD2, GPER1, GPHN, GPR107, ADGRF3, ADGRA1, ADGRA2, ADGRA3, GPR137C, GPR146, GPR173, GPR39, GPR50, GPR52, GPR55, C5AR2, GPR83, GPRC5C, GPRIN2, GPSM1, GPX7, GRAMD2A, GRAMD4, GRAP2, GRB10, GRB2, GRB7, GREB1, GRHL1, GRHL2, GRHPR, GRID1, GRIK3, GRIK4, GRIN2A, GRIN2B, GRIN2D, GRIN3A, GRIPAP1, GRK4, GRM3, GRM4, GRM6, GRM8, GRN, GRPEL1, GRPEL2, GRTP1, GRWD1, GSC, GSDMC, GSG1L, GSK3A, GSPT1, GSTA4, QTMAN, GTF2F2, GTF2I, GTF3A, GTF3C2, GTF3C6, GTPBP10, GTPBP3, MTG2, GUCA1A, GUF1, GXYLT1, GYS1, H2AZ2, H6PD, HAGHL, HAND2, HAUS6, HBEGF, HBS1L, HCG18, HCG27, HCK, HCN4, HCRT, HCST, HDGFL3, HDHD2, HDLBP, HEBP1, HEG1, HELQ, HERC2, HERC3, HERPUD1, HHAT, HHEX, HHLA2, HIBCH, HIC2, HIF1AN, HINT1, HIP1, HIPK4, HIRIP3, H2BC15, H4C16, HK1, HK2, HLA-E, HMG20A, HMGA1, HMGA2, HMGB1, HMGCR, HMGN2, HMGXB3, JPT1, HNRNPA1, HNRNPA3, HNRNPAB, HNRNPF, HNRNPH3, HNRNPL, HNRNPM, HNRNPR, HNRNPU, HOXA5, HOXD9, HPCAL1, HPCAL4, HPSE2, HRK, RIDA, HS1BP3, HS2ST1, HS3ST4, HS6ST1, HS6ST3, HSD11B2, HSD17B10, HSD17B4, HSD17B7P2, HSP90B1, HSPA12B, HSPA14, HSPA5, HSPA8, HSPB1, HSPB3, HSPB8, HSPBP1, HSPH1, HTR3C, HTRA2, HTT, HVCN1, HYDIN, HYLS1, HYOU1, IARS1, ICAM1, ICAM2, ICAM4, ICOS, ID1, ID3, IDH3B, IDI1, IDO2, IER2, IER3IP1, IER5L, IFI16, IFI27L1, IFI30, IFITM2, IFNAR2, IFRD2, IFT80, IFT81, IGF1R, IGF2-AS, IGFALS, IGFBP1, IGFBP3, IGFBP5, IGFL2, IGFN1, IGHG1, IGL, IGSF10, IGSF3, IKBKE, IKZF1, IL17D, IL1R1, IL1RAPL1, IL1RAPL2, IL33R, IL24, IL27, IL2RA, IL3, IL33, IL4R, IL6R, IL7, ILDR1, IMMP2L, SPPL2C, IMPDH1, INF2, INO80, INPP4B, INPP5A, INPP5F, INSIG1, INTS10, INTS12, IP6K1, IP6K3, IPO7, IQCE, IQCH, IQCK, IQSEC1, IQSEC3, IRF2, IRF2BP1, IRF3, IRF5, ISM1, ISYNA1, ITGA4, ITGA5, ITGA9, ITGB1, ITIH5, ITM2A, ITPKB, ITPR2, ITSN1, JAKMIP1, JAKMIP2, JAZF1, JDP2, KDM7A, JMJD6, JMY, JOSD1, JPH3, JUN, KANK1, KANK3, KARS1, KAZN, KBTBD3, KCMF1, KCNA10, KCNA6, KCNAB1, KCNB1, KCNC1, KCNC4, KCND2, KCND3, KCNE1, KCNE2, KCNE4, KCNH1, KCNH2, KCNH6, KCNIP2, KCNIP4, KCNJ6, KCNK4, KCNK9, KCNMA1, KCNMB2, KCNMB4, KCNN3, KCNQ1, KCNQ3, KCNQ5, KCNS3, KCNT2, KCTD13, KCTD17, KCTD20, KCTD8, KDM4B, KDM6A, KHDRBS1, PUM3, EMC1, RUBCN, SUSD6, GARRE1, KIAA0513, C2CD5, KATNIP, KIAA0753, MTCL1, MATCAP2, TMEM131L, ICE1, CFAP92, KANSL1, PALD1, NYAP2, ATOSB, KIAA1614, KIAA1671, GPALPP1, CIPC, KIAA1958, KIF13B, KIF26B, KIF6, KIF9, KIFAP3, KIFC2, KIR2DL4, KIRREL1, KIRREL3, KITLG, KL, KLF10, KLF11, KLF12, KLF13, KLF16, KLF6, KLHDC3, KLHDC4, KLHDC7B, KLHL12, KLHL14, KLHL17, KLHL2, KLHL25, KLHL28, KLHL29, KLHL9, KLK3, PPP1R21, KNCN, KNTC1, KPNA4, KREMEN2, KRI1, KRT1, KRT83, KRT86, KRTAP10-6, KRTAP12-1, KRTAP19-6, KRTAP4-1, KSR1, KTN1, L2HGDH, L3MBTL2, LACTB2, LAMA4, LAMB2, LAP3, LAPTM4A, LAPTM5, LARP4, LASP1, CERS2, CERS4, CERS6, LBR, LCMT2, LCNL1, LCORL, LDB1, LDHA, LEF1, LEKR1, LEMD2, LEO1, P3H2, LFNG, LGALS14, LGMN, LGR4, LGR5, LHFPL3, LHPP, LHX5, LHX6, LILRB4, LIMCH1, LIME1, LIN28A, LIN54, LINGO2, LIPC, LITAF, LIX1, LMBRD1, LMNA, LMTK2, LMX1B, LNPEP, LOC100125556, LOC100128172, LOC100129312, LOC100129620, LOC100129999, LOC100130502, LOC100130654, LOC100130768, LOC100131048, LOC100133077, LOC100133306, LOC116437, LOC146336, LOC150568, LOC220077, LOC254559, LOC283674, LOC284801, LOC286184, LOC338588, LOC339622, LOC339674, LOC388692, LOC388796, LOC388906, LOC391578, LOC400499, LOC400931, LOC401557, LOC401561, LOC440386, LOC440716, LOC494141, LOC644841, LOC645158, LOC728643, LOC732275, LOC90462, LOC96610, BORCS5, LPAR1, LPCAT1, ADGRL1, ADGRL2, LPIN2, LPO, LPP, PLPPR1, PIDD1, LRFN5, LRP1, LRP4, LRP5, LRRC1, CARMIL3, LRRC19, LRRC20, LRRC3, NRROS, LRRC34, LRRC37BP1, LRRC45, LRRC56, LRRC59, LRRC61, LRRC8D, LRRK1, LRRK2, LSAMP, LSM11, NAA38, LSR, LSS, LTA4H, LTBP1, LTBP4, LTF, LUZP2, LY75, LY96, LYPD3, LYPD6B, LYRM7, LYVE1, LZTR1, MAB21L3, MACF1, MACROD1, MACROD2, MAD1L1, MAFA, MAFB, MAG, MAGEA1, MAGI1, MAGI3, MAL2, MAMDC2, MAN2A1, MANBAL, MANEAL, MANSC1, MAP1LC3A, MAP2, MAP2K1, MAP2K2, MAP3K14, MAP3K8, MAP3K9, MAP6, MAPK1, MAPK10, MAPK8IP3, MAPKBP1, MARCHF10, MARCHF4, MARS2, MAST1, MAST4, MASTL, MATK, MATR3, MAU2, MAX, MAZ, MB21D2, MBD3, MBNL1, MBTPS1, MC1R, MCC, MCF2L, MCF2L2, MCFD2, MCM3, MCM4, MCMBP, MCOLN1, MCTP1, MDS2, ME3, MECOM, MED13L, MED26, MED27, MEFV, MEGF11, MEGF8, MELK, MEN1, MEPCE, METAP1, NTMT1, METTL8, MFAP4, MFNG, MFSD1, SLC33A2, MGA, MGAT2, MGAT4A, MGC34800, OGA, MGST2, MICALL2, MICB, MIER3, MIIP, RIOX2, MIR124-3, MIR148A, MIR155, MIR17HG, MIR196A1, MIR346, MIRLET7A1, MKI67, MRTFB, MKRN2, MKX, CENPU, KMT2C, MLLT3, MLLT6, MMP2, MMP9, MMRN2, MND1, MNT, MOB1B, MOB3B, MOCS3, MORN1, MORN3, MOV10, MPHOSPH6, MPHOSPH9, MPP2, PALS2, MPP7, MPRIP, MPZ, MRGPRF, MRGPRX1, MRI1, MRPL1, MRPL21, MRPL23, MRPL32, MRPL37, MRPL39, MRPL41, MRPL48, MRPS11, MRPS18B, MRPS27, MRPS28, MRPS6, MRPS7, MS4A1, MSH2, MSH4, MSL1, MSL2, MSL3, MSMB, MSRA, MST1R, MSTO1, MSX1, MSX2, MT1B, MTA1, MTA3, MTAP, MTHFD1L, MTHFD2L, MTM1, MTMR1, MTNR1A, MTO1, MTPN, MTSS1, MTUS1, MTUS2, MTX2, MUC4, MUSK, MX2, MXD3, MXI1, MYADM, MYBL1, MYC, MYCBP2, COPS9, MYH7B, MYH9, MYL3, MYLK, MYNN, MYO15B, MYO18A, MYO1B, MYO1C, MYO1D, MYO1E, MYO1G, MYO5C, MYOM2, MYOM3, KAT6A, N4BP2L2, N4BP3, NAA25, NAALADL2, NACAD, NACC2, NAE1, NAGK, NAMPT, NANOS1, NANS, NARS2, NASP, NAT10, NAV2, NBPF10, NBPF11, NCAM2, NCKAP5, NUCLEOLIN, NCOA2, NCOA3, NCOA6, NCOR2, NCR2, SMIM10L2A, COL18A1-AS1, ZNF503-AS2, BRWD1-AS1, LINC00273, NCS1, NDEL1, NDOR1, NDRG2, NDUFA10, NDUFA11, NDUFB2, NDUFB6, NECAB2, NEDD1, NEDD4L, NEGR1, NEK10, NEK7, NELL2, NENF, NES, NEU2, NEUROD2, NEUROD6, NF2, NFASC, NFATC1, NFIB, NFIX, NFKB1, NFKB2, NFKBID, NGF, NGRN, NHP2, NHS, NIN, NINJ2, NIPAL2, NIT2, NKAIN3, NKX2-1, NKX2-2, NKX3-2, NLGN1, NMB, NMBR, NME1, NME4, NMI, NNT, NOD1, NOL10, NOL11, NOL6, NOLC1, NOM1, NOP10, NOP58, NOTCH1, NPAS2, NPAS3, NPB, NPC1, NPDC1, NPHP4, NPL, NPM1, NPM3, NPPC, NPR1, NPTX1, NR1D1, NR3C1, NR4A1, NR4A3, NR5A1, NR5A2, NR6A1, NRAP, NRARP, NRAS, NRBP2, NRDC, NRG1, NRG2, NRK, NRM, NRP2, NRXN1, NRXN2, NRXN3, NSMCE1, NTF3, NTM, NTNG2, NTSR1, NUAK1, NUDCD2, NUDT14, NUDT16L2P, NUDT3, NUMB, NUP133, NUP153, NUP155, NUP58, NWD1, NXN, NXPH1, NXPH2, OAS1, OBSCN, OCEL1, ODF2, ODF2L, TENM4, OLA1, OLFM1, OLFM2, OLFML2A, OPCML, OPLAH, OPRD1, OPTN, OR14I1, OR1Q1, OR3A3, OR3A4P, OR4S1, OR51M1, OR52B2, OR52K2, ORC4, OSBP2, OSBPL10, OSBPL3, OSGIN2, OTOS, OTUD7A, OTUD7B, OXNAD1, OXT, OXTR, P4HTM, PA2G4, PABPC1, PACRG, PACS1, PACSIN3, PAFAH1B3, PAGE1, PAICS, PAIP2B, PALLD, TENT4A, PAPPA2, PAQR3, PAQR5, PAQR7, PARD3, PARD6B, PARL, PARM1, PARP1, PARP10, PARP12, PARP6, PARP9, PAX5, PBLD, PBX1, PBX3, PC, PCBP1, PCBP3, PCCB, PCDH17, PCDH9, PCDHA3, PCDHGA12, PCGF5, PCIF1, PCMTD1, PCNT, PCOLCE2, PCSK7, PCTP, PDAP1, PDCD10, PDCD6, GATD1, PDE1A, PDE1B, PDE2A, PDE3B, PDE4C, PDE4D, PDE4DIP, PDE6B, PDE7A, PDE9A, PDHA2, PDIA5, PDK2, PDPK1, PDRG1, PDYN, PDZD2, PDZD7, PDZD9, PEA15, PEBP4, PELO, PELP1, PER1, PERP, PEX10, PEX6, PFDN2, PFKFB3, PFKL, PFN1, PGAM1, PGAP1, PGBD5, PGF, PGPEP1, PGR, PHACTR1, PHC2, PHF11, JADE1, PHF20, PHF21B, PHF23, PI4KA, PICALM, PIGL, PIGP, PIGQ, PIGY, PIK3CD, PIK3CG, PIK3IP1, PIK3R1, PIKFYVE, PIM1, PIM3, PINX1, GSAP, PIP4K2A, PIP5K1B, PISD, PITPNA, PITPNM2, PITPNM3, PIWIL3, PKDCC, PKNOX1, PKP1, PLA2G12A, PLA2R1, PLBD2, PLCB2, PLCD1, PLCL1, PLCL2, PLD4, PLD6, PLEC, PLEK, PLEKHA6, PLEKHF1, PLEKHF2, PLEKHN1, PLK3, PLOD1, PLSCR3, PLSCR4, PLTP, PLXNA4, PLXND1, PMAIP1, PMEPA1, PNKP, PNLIPRP1, PNO1, PNOC, PNP, PNPLA4, PNPLA5, PNPLA7, PNPO, POLG, POLR1B, POLR1E, POLR2B, POLR2I, POLR3E, POLR3G, POM121, POMP, POMT2, PORCN, POTEKP, POU2F1, POU4F3, PPA1, PLPP3, PPARA, PPARGC1B, PPEF1, PPFIA4, PPIC, PPIL2, PPM1A, PPM1E, PPM1F, PPM1G, PPP1CC, PPP1R13B, PPP1R16A, PPP1R3A, PPP1R3D, PPP1R7, PPP2R2A, PPP2R2B, PPP2R2C, PTPA, PPP2R5A, PPP3CC, PPP4R1, PPP4R2, DESI2, PPRC1, PPY, SLC66A2, PRAMENP, PRCC, PRDM11, PRDM15, PRDM16, PRDM8, PREX1, PRICKLE4, PRKAB2, PRKACB, PRKAG2, PRKAR2B, PRKCA, PRKCE, PRKCG, PRKCH, PRKCQ, PRKCZ, PRKD2, PRKG1, PRLR, PRM1, FOXN3-AS2, PROK1, PROK2, PLPBP, PROX1, PROZ, PRPF38B, PRR15L, PRR16, PRRC1, PRRC2A, PRRC2B, PRRG2, PRRX1, PRSS1, PRSS3, PRUNE2, PSMB5, PSMC5, PSMD12, PSMD3, PSMD5, PSME4, PSMG1, PSPH, PSTPIP1, PTCD2, PTCRA, PTDSS2, PTGER3, PTGES, PTGFR, PTK2B, PTMA, PTMS, PTP4A1, PTPDC1, HACD4, HACD2, PTPN14, PTPN3, PTPN4, PTPN5, PTPN9, PTPRC, PTPRD, PTPRG, PTPRM, PTPRN2, PTPRR, PTPRT, PUM1, PUM2, PURA, PUS7, PUSL1, PVRIG, PWP1, PWWP2A, PYCR1, PYCR3, PYDC1, PYGB, QSER1, QSOX2, QTRT1, RAB11FIP1, RAB12, RAB14, RAB1A, RAB28, RAB2A, RAB2B, RAB33B, RAB35, RAB36, RAB3B, RAB3C, RAB3IP, RAB6A, RABGAP1L, RABGGTB, RAC3, RAD23A, RAD50, RAD51B, RAD54L, RADIL, RAI1, RAI2, RALA, RALB, RALGAPA1, RALGDS, RALGPS1, RALYL, RANBP1, RANBP17, RANBP3, RANBP6, RANGAP1, RAP1GAP2, RAP1GDS1, RAPGEF1, RAPGEF4, RAPGEFL1, RARG, RARS1, RASAL1, RASGEF1A, RASGEF1B, RASGRP2, RASIP1, RASSF2, RASSF3, RBFOX1, RBM14, RBM15B, RBM39, RBMS2, RBMS3, RBMX, RBPMS, RCAN2, RCC2, RCN1, RCN1P2, RCN3, RCSD1, RECK, REEP3, REEP4, REG4, RELT, REPS1, REPS2, RERE, RERG, REXO1L1P, RFPL1, RFT1, RFTN1, RFX2, RFX3, RFX4, RGS1, RGS12, RGS18, RGS19, RGS3, RGS6, RGS8, RGSL1, RHBDD1, RHBDF2, RHBDL2, RHEB, RILPL2, RIMBP2, RIMKLA, RIMKLB, RIMS1, RINL, RIOK1, RMST, RNASE11, RNASEH2C, RNASEK, RNF122, RNF13, RNF157, ARK2C, RNF166, RNF168, RNF185, RNF187, RNF19A, RNF207, RNF214, RNF40, RNF44, RNPEPL1, RNPS1, ROBO1, ROCK1, ROCK2, ROR1, ROR2, RORA, RPA1, RPAP1, RPL10A, RPL13, RPL18A, RPL19, RPL21, RPL22L1, RPL23A, RPL24, RPL32, RPL35, RPL38, RPL41, RPL5, RPL6, RPL7, RPL7AP66, RPLP0, RPLP2, RPRD1A, RPS11, RPS14, RPS18, RPS19, RPS2, RPS20, RPS27A, RPS3, RPS6KA2, RPS6KA3, RPS6KA5, RPS6KB2, RPS9, RPTOR, RPUSD1, RRBP1, RRM2B, RRP1, RRP1B, RSAD1, RSF1, RSPH14, RTF1, RUFY1, RUFY3, RUNX2, RUNX3, RUVBL1, RXFP2, RXFP3, RYR1, S100A10, S100A4, S100PBP, S1PR4, SAE1, SALL3, SAMD4A, SAMD7, SAP130, SAP30, SART3, SASH3, SBF1, SBF2, SCAF8, SCAMP4, SCAP, SCAPER, SCD5, SCFD2, SCHIP1, SCLT1, SCMH1, SCN4B, SCNN1G, SCO2, SCOC, SCRT2, SCYL2, SDC4, ENTR1, SDF2, SDF2L1, SDHA, SDK2, SEC14L1, SEC16B, SEC24B, SEC61A1, SEC61A2, SEC63, SECISBP2, SEH1L, SEMA3D, SEMA4D, SEMA5B, SEMA6A, SEPHS1, SEPSECS, SEPTIN1, SEPTIN10, SEPTIN11, SEPTIN5, SEPTIN6, SEPTIN9, MSRB1, SERF2, SERPINA12, SERPINF1, SERTAD2, SESTD1, SET, SETBP1, SETD2, SETD3, SETD5, SEZ6, SEZ6L, SF1, SF3A1, SF3A3, SFPQ, SFRP1, SFXN4, SGCD, SGMS1, SGPP1, SGPP2, SH2D1B, SH2D3A, SH2D6, SH3BP2, SH3PXD2A, SHB, SHC4, SHF, SEM1, SHISA2, SHISA3, SHISA6, SHMT1, SHROOM3, SHROOM4, SIGMAR1, SIK1, SIPA1L3, SIRPB2, SIX4, SKA1, SKA3, SKAP2, SKI, SKIL, SLA, SLC11A2, SLC12A2, SLC12A3, SLC12A4, SLC12A7, SLC12A9, SLC15A3, SLC16A1, SLC16A11, SLC16A6, SLC17A5, SLC19A1, SLC1A2, SLC1A4, SLC22A10, SLC22A11, SLC23A1, SLC23A2, SLC24A1, SLC24A2, SLC25A1, SLC25A11, SLC25A13, SLC25A2, SLC25A23, SLC25A37, SLC25A38, SLC25A39, SLC26A3, SLC26A7, SLC27A4, SLC2A10, SLC2A4RG, SLC2A5, SLC2A9, SLC30A3, SLC30A5, SLC33A1, SLC35A3, SLC35D1, SLC35E4, SLC35F2, SLC35F3, SLC36A1, SLC38A1, SLC38A2, SLC38A6, SLC39A1, SLC39A11, SLC39A3, SLC39A8, SLC3A2, SLC43A2, SLC45A4, SLC48A1, SLC4A10, SLC4A2, SLC4A4, SLC4A7, SLC6A1, SLC6A19, SLC6A6, SLC6A9, SLC7A1, SLC7A5, SLC7A5P1, SLC7A6, SLC8A1, SLC9A1, NHERF2, SLCO1A2, SLCO3A1, SLIT1, SLIT3, SLMAP, PRELID3A, SLU7, SMAD1, SMAD6, SMAGP, SMAP2, SMARCA2, SMARCAD1, SMC2, SMC3, SMCR5, MIEF1, SMPD3, SMPX, SMYD2, SMYD3, SMYD4, SND1, SNHG11, SNRNP70, SNRPB2, SNRPD1, SNTG1, SNUPN, SNURF, SNX32, SNX5, SNX9, SOCS1, SOCS2, SOCS3, SORBS3, SORCS1, SORCS2, SORD, SORL1, SOX1, SOX12, SOX14, SOX4, SOX6, SOX9, SP1, SP2, SP7, SPACA7, SPAG16, SPANXN2, SPARC, SPATA13, SPATA16, SPATA17, SPATA2, SPATA24, SPECC1L, SPIN1, SPINK1, SPINK2, SPIRE2, SPN, SPNS3, SPO11, SPOCK1, SPOCK2, SPRED2, SPSB1, SPSB2, SPTB, SPTBN1, SPTLC1, SQSTM1, SRGAP1, SRGN, SRP72, SRPRB, SRRM2, SRSF11, SS18, SSBP3, SSH2, SSNA1, SSPOP, SSR2, SSR3, SST, ST14, ST18, ST3GAL5, DENND2B, ST6GAL1, ST6GALNAC2, ST6GALNAC3, ST7, STAB2, STAC, STAP1, STARD10, STARD13, STAT3, STAT5B, STC2, STEAP3, STIM1, STIM2, STK32B, STK32C, STK33, STK40, STMN2, STOML1, STRA13, STRA8, STRBP, STS, STT3B, STX18, STX1A, STX2, STXBP1, STXBP2, SUCLG2, SULT1A4, SULT1C4, SULT4A1, SUPT16H, SURF1, SURF2, SUSD3, SWAP70, SYDE1, SYDE2, SYK, SYNCRIP, SYNGR1, SYNGR3, SYNPO2, SYT1, SYT16, SYT9, TAC3, TACR3, TAF12, TAF1D, TAF3, TAGLN2, TAOK3, TARS3, TAS1R2, TAS2R42, TBC1D16, TBC1D4, TBC1D5, TBCD, TBCE, TBL1XR1, TBX3, TCEANC2, TCERG1, TCERG1L, TCF12, TCF7, TCIRG1, TCL1A, TCN1, TCTN1, TDRD5, TDRD7, TEC, TELO2, TESK1, TEX2, TEX9, TFAP4, TFE3, TFEB, TFF2, TFF3, TGFBR1, TGIF1, TGOLN2, THBS3, THNSL2, THOC2, THSD7A, TIAM1, TIFA, TIMP3, TJP2, TJP3, TKT, TKTL1, TLE3, TLE6, TLK1, TLL1, TLR4, TLR5, TM4SF20, TM9SF2, TMC1, TMC5, TMCC1, TMCC2, SLC9D1, TMCO4, TMED10, TMED4, TMEFF1, TMEM100, SLC38A12, STIMATE, TMEM132D, TMEM134, TMEM135, CATSPERD, TMEM147, LINC00311, TMEM163, TMEM164, TMEM167A, TMEM167B, TMEM170A, TMEM18, TMEM192, SLC35G1, TMEM207, TMEM219, SLC35G2, TMEM229B, TMEM232, TMEM38A, TMEM38B, TMEM41A, TMEM41B, TMEM45B, NDC1, TMEM50B, TMEM62, TMEM65, PGAP6, TMEM8B, SYNDIG1, TMOD1, TMOD2, TMPRSS6, TMSB15B, TMTC1, TMUB1, TMX1, TNC, TIPE1, TIPE3, TNFRSF18, TNFRSF1B, TNFRSF8, TNFSF4, TNFSF8, TNIK, TNIP2, TNIP3, TNK2, TNPO2, TNPO3, TNR, TNRC6A, TNRC6C, TNS3, TOB1, TOMM20, TOMM7, TOMM70, TOP3A, TOP3B, TOR1A, TOR2A, TP53INP2, TP73, TPCN2, TPD52, TPD52L2, TPP2, TPRA1, TPRXL, TPST2, TRA, TRA2B, TRAF1, TRAF2, TRAF4, TRAPPC1, TRAPPC2L, TRAPPC3, TRAPPC8, TRAPPC9, TREX2, TRIL, TRIM11, TRIM14, TRIM15, TRIM2, TRIM3, TRIM36, TRIM47, TRIM52, TRIM55, TRIM63, TRIM67, TRIM7, TRIM72, TRIM8, TRIO, TRIP13, TRIP6, TRNT1, TROAP, TRPC4, TRPC5, TRPC6, TRPC7, TRPM1, TRPM3, TRPM6, TRPV2, TSC1, TSC2, TSC22D3, TSEN15, TSHZ2, TSN, TSNARE1, TSPAN14, TSPAN5, TSPEAR, TSPYL3, EIPR1, TTBK1, TTC17, CFAP70, TTC28, TTC3, TTC39A, TTC39C, TTC7A, TTC8, TTC9, TTF2, TTLL10, TTLL6, TTPAL, TUBA1B, TUBB4A, TUBGCP2, TUBGCP3, TULP4, TUSC3, TWIST1, TWSG1, TXLNG, TXNRD1, U2AF1, UBA52, UBAC2, UBB, UBE2C, UBE2D3, UBE2E1, UBE2E2, UBE2F, UBE2K, UBE2Q2, UBE2Q2P1, UBE2R2, UBE3B, UBP1, UBQLN1, UBR1, UBXN6, UBXN8, UCK2, UCP2, UFSP2, UGCG, UGT1A5, UGT3A1, BLTP3A, UHRF2, ULK1, ULK2, ULK4, UMODL1, UNC13C, UNC5C, UNC5D, UNC80, UNKL, UPF2, UPK3A, UQCRFS1, UQCRH, URB2, UROC1, USE1, USH2A, ATP5MK, USP10, USP14, USP20, USP3, USP48, USP53, UTP23, UTRN, UVRAG, UXT, VAC14, VAMP8, VAV2, VAV3, VCP, VDAC1, VEGFC, VEPH1, VEZT, VGLL1, VILL, VIM, VIPAS39, VKORC1L1, VLDLR, VOPP1, DCAF1, VPREB1, VPS16, VPS25, VPS26A, VPS36, VPS37C, VPS41, VPS45, VSNL1, VWA5B2, WAC, WAPL, WARS2, WASF3, WBP2, GALNT17, WDFY1, WDFY2, WDR18, WDR20, WDR31, WDR37, WDR4, WDR46, WDR59, WDR75, WDR87, WDR90, WIPF1, WIPF2, WLS, WNK2, WNK3, WNT10B, WNT11, WNT4, WNT5B, WNT7A, WNT9B, GET1, WSCD1, XIRP1, XKR4, XPA, XPNPEP1, XPNPEP3, XPO1, XPO4, XPO5, XPO6, XPR1, XRCC2, XRCC4, XRN1, XYLT1, YAF2, YBX1, YBX2, YIPF1, YLPM1, YWHAQ, ZBTB16, ZBTB20, ZBTB39, ZBTB4, ZBTB7B, ZBTB8A, TSLIG1, ZC3H3, ZC4H2, ZCCHC12, ZCCHC7, ZDHHC11, ZDHHC13, ZDHHC14, ZDHHC2, ZDHHC3, ZDHHC8BP, ZEB2, ZFAND2A, ZFAT, ZFP14, ZFP36, ZFP36L2, ZFPM1, ZFYVE1, ZFYVE19, ZFYVE28, ZG16, ZHX1, ZHX3, ZIM3, ZMAT5, ZMIZ1, ZMIZ2, ZMYM4, ZNF107, ZNF124, ZNF141, ZNF157, ZNF17, ZNF174, ZNF213, ZNF224, ZNF23, ZNF251, ZNF274, ZNF276, ZNF277, ZNF280D, ZBTB21, ZNF300, ZNF302, ZNF318, ZNF32, ZNF320, ZNF333, ZNF335, ZNF362, ZNF365, ZNF366, ZNF385A, ZNF385D, ZNF395, ZNF398, ZNF407, ZNF423, ZNF444, ZNF462, ZNF483, ZNF492, ZNF518B, ZNF521, ZNF530, ZNF541, ZNF543, ZNF544, ZNF559, ZNF561, ZNF584, ZNF589, ZNF595, ZNF598, ZNF614, ZNF625, ZNF644, ZNF655, ZNF662, ZNF665, ZNF670, ZNF676, ZNF678, ZNF682, ZNF7, ZNF704, ZNF717, ZNF74, ZNF764, ZNF775, ZNF80, ZNF804A, ZNF804B, ZNF827, ZSCAN12, ZSCAN16, ZSCAN20, ZSWIM5, ZW10, ZXDC, ZYX, ZZZ3
